Organism: Homo sapiens
Source: Harmonizome dataset PFOCR Pathway Figure Associations 2024
Set type: pathway
Association: protein-pathway associations extracted from figures in published literature
Measurement: association by literature curation

Genes (7):
- GSDMB (gasdermin B)
- GSDMC (gasdermin C)
- GSDMD (gasdermin D)
- GSDME (gasdermin E)
- GZMA (granzyme A)
- GZMB (granzyme B)
- HMGB1 (high mobility group box 1)

Gene list: PMC10518439__F2
Pyroptosis and inflammasomes in cancer and inflammation (Pathway Figure Optical Character Recognition, )
Study: PMC10518439
Link: https://pfocr.wikipathways.org/figures/PMC10518439__F2.html
